Disease: Tatton-Brown-Rahman overgrowth syndrome
Species: Homo sapiens
Database: GenCC gene-disease validity submissions
Identifier: MONDO:0014382

Genes (1):
- DNMT3A (DNA methyltransferase 3 alpha): definitive (autosomal dominant, Ambry Genetics); definitive (autosomal dominant, ClinGen) PMID:24614070 PMID:29900417; definitive (autosomal dominant, Illumina) PMID:2461407 PMID:10555141; strong (autosomal dominant, Labcorp Genetics (formerly Invitae)) PMID:10555141 PMID:24614070; 3 more
